Organism: Homo sapiens
Source: Harmonizome dataset GO Biological Process Annotations
Set type: biological process
Association: gene-biological process associations from curated gene annotations
Measurement: association by literature curation

Genes (23):
WEE2, INCA1, CDK5RAP1, LATS2, CEBPA, NR2F2, PLK1, HEXIM2, TNFAIP3, CDKN2A, HEXIM1, CDKN1A, CDKN1B, LATS1, CASP3, MEN1, TFAP4, FBXO7, KAT2B, HHEX, PTEN, MYOCD, APC

Gene set: negative regulation of cyclin-dependent protein serine/threonine kinase activity
Any process that stops, prevents, or reduces the frequency, rate or extent of cyclin-dependent protein serine/threonine kinase activity. (Gene Ontology, GO_0045736)
Link: http://amigo.geneontology.org/amigo/term/GO:0045736
